# PMC6101942-elife-35786-supp4.xlsx-RA D6 VS D3 ANC-up-Unnamed 0

Organism: Homo sapiens
Source: Enrichr library Rummagene signatures
Set type: gene sets mined from supplementary tables of open-access papers
Resource: https://rummagene.com/

Labelled up (82):
ABCA9 ADGRA2 AFF3 ALX1 ALX3 ANKH BDKRB2 BGN BHLHE40 CCDC60 CD68 COL11A2 CPED1 CSF1 CTSK CYB5A CYP26A1 DOCK10 DUSP6 ETS2 FAXDC2 FGD4 FGD5 FLI1 FNDC5
GABRB2 GBE1 GMFG HOXA1 IGF2 IGFBP4 IL17RD INSC IRF2BPL ITGA9 ITPR3 KITLG LAPTM5 LGI4 LPAR6 LPL MERTK MOXD1 MYO7A NELL1 NID1 NID2 NOS3 NR2F1 NR2F2
PDGFRA PDZRN3 PHLDA1 PI15 PLAC8 PRICKLE1 RARB RARG RBMS3 RBP1 RFTN2 RGS10 S100B SAT1 SCN4B SERPINB1 SERPINB9 SERPINF1 SLC16A4 SLC30A4 SNAI1 SOX4 SPRY1 SPRY2 STC2
TBX2 TBX3 TGFBI TXNIP VSTM4 WNT5A ZBTB16

Study: PMC6101942
